Organism: Mus musculus
Source: TransmiR v3, ChIP-seq

Level 1: binding at a predicted promoter (2):
- mmu-mir-6236
- mmu-mir-101c

Transcription factor: Ccar1 (cell division cycle and apoptosis regulator 1)
